microRNA set: L-amino acid transmembrane transporter activity (GO:0015179)
Species: Homo sapiens
Database: miEAA, GO Annotations indirect mature

microRNAs (590):
hsa-miR-4303, hsa-miR-363-5p, hsa-miR-6736-3p, hsa-miR-520a-3p, hsa-miR-335-3p, hsa-miR-520d-3p, hsa-miR-4530, hsa-miR-562, hsa-miR-6836-3p, hsa-miR-181a-2-3p, hsa-miR-6741-3p, hsa-miR-647, hsa-miR-5197-3p, hsa-miR-6825-5p, hsa-miR-6794-5p, hsa-miR-6832-3p, hsa-miR-4485-5p, hsa-miR-6820-5p, hsa-miR-106b-5p, hsa-miR-603, hsa-miR-761, hsa-miR-500a-3p, hsa-miR-7155-3p, hsa-miR-3163, hsa-miR-27b-3p,
hsa-miR-215-3p, hsa-miR-6133, hsa-miR-6733-5p, hsa-miR-8059, hsa-miR-4436a, hsa-miR-139-3p, hsa-miR-4723-5p, hsa-miR-548ap-3p, hsa-miR-340-5p, hsa-miR-1249-5p, hsa-miR-92b-5p, hsa-miR-4638-5p, hsa-miR-6883-5p, hsa-miR-410-3p, hsa-miR-4430, hsa-miR-16-5p, hsa-miR-3153, hsa-miR-369-3p, hsa-miR-4747-5p, hsa-miR-5586-5p, hsa-miR-4434, hsa-miR-4700-3p, hsa-miR-3192-5p, hsa-miR-3612, hsa-miR-4755-5p,
hsa-miR-4697-3p, hsa-miR-128-3p, hsa-miR-619-5p, hsa-miR-130b-3p, hsa-miR-122-5p, hsa-miR-211-5p, hsa-miR-3182, hsa-miR-3173-3p, hsa-miR-5193, hsa-miR-15a-5p, hsa-miR-30c-5p, hsa-miR-4743-3p, hsa-miR-765, hsa-miR-1227-5p, hsa-miR-5008-5p, hsa-miR-1343-5p, hsa-miR-3194-5p, hsa-miR-3619-5p, hsa-miR-3202, hsa-miR-6124, hsa-miR-3154, hsa-miR-6770-3p, hsa-miR-5195-5p, hsa-miR-302d-3p, hsa-miR-6868-3p,
hsa-miR-4638-3p, hsa-miR-570-3p, hsa-miR-1972, hsa-miR-6792-3p, hsa-miR-3135b, hsa-miR-6847-3p, hsa-miR-3960, hsa-miR-148b-3p, hsa-miR-3689a-3p, hsa-miR-4730, hsa-miR-663a, hsa-miR-132-5p, hsa-miR-665, hsa-miR-4284, hsa-miR-4722-3p, hsa-miR-31-3p, hsa-miR-1277-5p, hsa-miR-6877-5p, hsa-miR-6731-5p, hsa-miR-8485, hsa-miR-4680-5p, hsa-miR-4306, hsa-miR-6499-3p, hsa-miR-637, hsa-miR-183-5p,
hsa-miR-4285, hsa-miR-521, hsa-miR-604, hsa-miR-5693, hsa-miR-7-5p, hsa-miR-4652-3p, hsa-miR-4446-5p, hsa-miR-4711-5p, hsa-miR-5192, hsa-miR-6880-5p, hsa-miR-5584-5p, hsa-miR-302c-3p, hsa-miR-3913-3p, hsa-miR-658, hsa-miR-6867-5p, hsa-miR-6761-5p, hsa-miR-598-3p, hsa-miR-4295, hsa-miR-330-3p, hsa-miR-4679, hsa-miR-3148, hsa-miR-3199, hsa-miR-214-3p, hsa-miR-8086, hsa-miR-4457,
hsa-miR-362-3p, hsa-miR-551b-5p, hsa-miR-1255b-5p, hsa-miR-6779-5p, hsa-miR-488-5p, hsa-miR-6845-3p, hsa-miR-4517, hsa-miR-3680-3p, hsa-miR-4474-5p, hsa-miR-6891-5p, hsa-miR-365b-5p, hsa-miR-764, hsa-miR-4659b-3p, hsa-miR-3155b, hsa-miR-548ai, hsa-miR-8089, hsa-miR-4488, hsa-miR-5186, hsa-miR-526b-3p, hsa-miR-3196, hsa-miR-3689d, hsa-miR-548m, hsa-miR-3671, hsa-miR-6085, hsa-miR-32-5p,
hsa-miR-6722-3p, hsa-miR-5089-5p, hsa-miR-4701-5p, hsa-miR-6858-5p, hsa-miR-193a-3p, hsa-miR-623, hsa-miR-6787-5p, hsa-miR-3144-5p, hsa-miR-1247-3p, hsa-miR-4731-5p, hsa-miR-374a-5p, hsa-miR-204-5p, hsa-miR-769-5p, hsa-miR-6853-5p, hsa-miR-6783-5p, hsa-miR-5010-5p, hsa-miR-6773-3p, hsa-miR-450b-5p, hsa-miR-4755-3p, hsa-miR-1304-3p, hsa-miR-6780b-5p, hsa-miR-6876-5p, hsa-miR-519d-3p, hsa-miR-5692b, hsa-miR-22-3p,
hsa-miR-6890-3p, hsa-miR-4300, hsa-miR-223-3p, hsa-miR-181d-3p, hsa-miR-670-3p, hsa-miR-6870-5p, hsa-miR-4689, hsa-miR-3155a, hsa-miR-5700, hsa-miR-548ag, hsa-miR-877-3p, hsa-miR-6745, hsa-miR-6813-5p, hsa-miR-338-3p, hsa-miR-371a-5p, hsa-miR-6854-5p, hsa-miR-3934-5p, hsa-miR-1295a, hsa-miR-125a-3p, hsa-miR-6721-5p, hsa-miR-939-3p, hsa-miR-2113, hsa-miR-4745-5p, hsa-miR-4516, hsa-miR-3133,
hsa-miR-1273h-5p, hsa-miR-6762-3p, hsa-miR-4257, hsa-miR-145-3p, hsa-miR-1275, hsa-miR-493-3p, hsa-miR-4700-5p, hsa-miR-588, hsa-miR-507, hsa-miR-193b-3p, hsa-miR-6851-5p, hsa-miR-326, hsa-miR-296-5p, hsa-miR-7977, hsa-miR-320d, hsa-miR-30b-5p, hsa-miR-6804-3p, hsa-miR-5091, hsa-miR-7160-5p, hsa-miR-513b-3p, hsa-miR-873-5p, hsa-miR-1264, hsa-miR-1-5p, hsa-miR-150-5p, hsa-miR-4779,
hsa-miR-7110-3p, hsa-miR-4661-3p, hsa-miR-19b-3p, hsa-miR-4725-3p, hsa-miR-605-5p, hsa-miR-6797-5p, hsa-miR-4697-5p, hsa-miR-155-5p, hsa-miR-484, hsa-miR-6781-5p, hsa-miR-3689e, hsa-miR-626, hsa-miR-7515, hsa-miR-4478, hsa-miR-4481, hsa-miR-4706, hsa-miR-6515-5p, hsa-miR-519d-5p, hsa-miR-4428, hsa-miR-190a-3p, hsa-miR-186-3p, hsa-miR-6851-3p, hsa-miR-212-5p, hsa-miR-106a-3p, hsa-miR-1539,
hsa-miR-4467, hsa-miR-5571-5p, hsa-miR-4264, hsa-miR-3150b-3p, hsa-miR-30e-5p, hsa-miR-548s, hsa-miR-4531, hsa-miR-1207-5p, hsa-miR-142-5p, hsa-miR-7160-3p, hsa-miR-4789-5p, hsa-miR-587, hsa-miR-3652, hsa-miR-6881-3p, hsa-miR-4784, hsa-miR-6787-3p, hsa-miR-548az-5p, hsa-miR-5187-5p, hsa-miR-6860, hsa-miR-205-5p, hsa-miR-5589-5p, hsa-miR-3124-3p, hsa-miR-181a-5p, hsa-miR-186-5p, hsa-miR-4778-3p,
hsa-miR-1255a, hsa-miR-6504-3p, hsa-miR-126-3p, hsa-miR-708-5p, hsa-miR-372-3p, hsa-miR-6728-5p, hsa-miR-194-3p, hsa-miR-505-5p, hsa-miR-377-3p, hsa-miR-7106-5p, hsa-miR-616-5p, hsa-miR-140-3p, hsa-miR-6799-5p, hsa-miR-548t-5p, hsa-miR-532-3p, hsa-miR-6766-5p, hsa-miR-1228-3p, hsa-miR-4251, hsa-miR-6826-5p, hsa-miR-454-3p, hsa-miR-6780a-5p, hsa-miR-7155-5p, hsa-miR-3911, hsa-miR-6773-5p, hsa-miR-3678-3p,
hsa-miR-4691-5p, hsa-miR-449b-3p, hsa-miR-92a-3p, hsa-miR-223-5p, hsa-miR-6512-3p, hsa-miR-3135a, hsa-miR-6816-5p, hsa-miR-3675-3p, hsa-miR-130a-3p, hsa-miR-5010-3p, hsa-miR-329-3p, hsa-miR-650, hsa-miR-184, hsa-miR-4260, hsa-miR-26b-5p, hsa-miR-4515, hsa-miR-195-5p, hsa-miR-28-5p, hsa-miR-4726-3p, hsa-miR-6749-3p, hsa-miR-6748-5p, hsa-miR-5590-3p, hsa-miR-7151-3p, hsa-miR-363-3p, hsa-miR-6756-5p,
hsa-miR-205-3p, hsa-miR-5006-3p, hsa-miR-504-3p, hsa-miR-3189-3p, hsa-miR-1226-3p, hsa-miR-4435, hsa-miR-6778-3p, hsa-miR-4695-3p, hsa-miR-4728-5p, hsa-miR-373-3p, hsa-miR-302a-3p, hsa-miR-514a-5p, hsa-miR-6129, hsa-miR-5011-5p, hsa-miR-548c-3p, hsa-miR-8085, hsa-miR-6889-5p, hsa-miR-8052, hsa-miR-30d-5p, hsa-miR-1237-5p, hsa-miR-4775, hsa-miR-1260b, hsa-miR-625-5p, hsa-miR-4438, hsa-miR-6791-3p,
hsa-miR-6516-5p, hsa-miR-4329, hsa-miR-4270, hsa-miR-6786-3p, hsa-miR-6888-3p, hsa-miR-4796-3p, hsa-miR-8076, hsa-miR-4639-5p, hsa-miR-383-3p, hsa-miR-215-5p, hsa-miR-548aa, hsa-miR-24-1-5p, hsa-miR-30a-3p, hsa-miR-3929, hsa-miR-24-2-5p, hsa-miR-301b-3p, hsa-miR-6814-5p, hsa-miR-7851-3p, hsa-miR-520c-3p, hsa-miR-329-5p, hsa-miR-6757-5p, hsa-miR-513b-5p, hsa-miR-219b-5p, hsa-miR-3689b-5p, hsa-miR-6130,
hsa-miR-27a-3p, hsa-miR-6734-5p, hsa-miR-6804-5p, hsa-miR-4510, hsa-miR-6834-5p, hsa-miR-889-3p, hsa-miR-548t-3p, hsa-miR-6852-5p, hsa-miR-586, hsa-miR-574-5p, hsa-miR-6727-3p, hsa-miR-4483, hsa-miR-548e-5p, hsa-miR-5197-5p, hsa-miR-1292-5p, hsa-miR-6846-3p, hsa-miR-939-5p, hsa-miR-4781-5p, hsa-miR-570-5p, hsa-miR-6724-5p, hsa-miR-6780a-3p, hsa-miR-218-5p, hsa-miR-373-5p, hsa-miR-136-5p, hsa-miR-3654,
hsa-miR-20a-5p, hsa-miR-6884-5p, hsa-miR-4471, hsa-miR-185-5p, hsa-miR-125b-5p, hsa-miR-520b-3p, hsa-miR-4704-3p, hsa-miR-548as-3p, hsa-miR-3126-5p, hsa-miR-6828-5p, hsa-miR-3180-3p, hsa-miR-3616-3p, hsa-miR-612, hsa-miR-4789-3p, hsa-miR-548ay-3p, hsa-miR-5589-3p, hsa-miR-4749-5p, hsa-miR-6742-3p, hsa-miR-1911-5p, hsa-miR-767-5p, hsa-miR-6777-5p, hsa-miR-19a-3p, hsa-miR-296-3p, hsa-miR-3187-3p, hsa-miR-4282,
hsa-miR-6074, hsa-miR-3689a-5p, hsa-miR-1285-3p, hsa-miR-892c-5p, hsa-miR-501-5p, hsa-miR-6720-5p, hsa-miR-6882-3p, hsa-miR-4475, hsa-miR-6754-5p, hsa-miR-5583-3p, hsa-miR-6821-5p, hsa-miR-6874-5p, hsa-miR-1307-3p, hsa-miR-4722-5p, hsa-miR-1343-3p, hsa-miR-4797-5p, hsa-miR-142-3p, hsa-miR-3689b-3p, hsa-miR-8063, hsa-miR-302b-3p, hsa-miR-3611, hsa-miR-1908-5p, hsa-miR-595, hsa-miR-92b-3p, hsa-miR-4667-5p,
hsa-miR-25-3p, hsa-miR-4659a-3p, hsa-miR-4271, hsa-miR-33b-5p, hsa-miR-129-5p, hsa-miR-1293, hsa-miR-301a-3p, hsa-miR-3934-3p, hsa-miR-374b-5p, hsa-miR-520h, hsa-miR-542-3p, hsa-miR-1224-3p, hsa-miR-17-5p, hsa-miR-500a-5p, hsa-miR-1238-3p, hsa-miR-3666, hsa-miR-1976, hsa-miR-4685-3p, hsa-miR-33a-5p, hsa-miR-4520-3p, hsa-miR-6747-3p, hsa-miR-5701, hsa-miR-4691-3p, hsa-miR-4443, hsa-miR-192-5p,
hsa-miR-3065-3p, hsa-miR-485-5p, hsa-miR-520g-3p, hsa-miR-4655-5p, hsa-miR-520e-3p, hsa-miR-3688-3p, hsa-miR-7111-3p, hsa-miR-4665-5p, hsa-miR-4763-3p, hsa-miR-3664-3p, hsa-miR-548ba, hsa-miR-506-5p, hsa-miR-4287, hsa-miR-6835-3p, hsa-miR-93-5p, hsa-miR-4640-3p, hsa-miR-7847-3p, hsa-miR-30a-5p, hsa-miR-5692c, hsa-miR-6127, hsa-miR-4525, hsa-miR-6875-3p, hsa-miR-9500, hsa-miR-4716-5p, hsa-miR-1226-5p,
hsa-miR-365a-5p, hsa-miR-6785-5p, hsa-miR-375-3p, hsa-miR-4258, hsa-miR-185-3p, hsa-miR-1281, hsa-miR-330-5p, hsa-miR-6829-3p, hsa-miR-98-5p, hsa-miR-6726-5p, hsa-miR-607, hsa-miR-631, hsa-miR-3180, hsa-miR-3689f, hsa-miR-4476, hsa-miR-20b-5p, hsa-miR-335-5p, hsa-miR-6760-5p, hsa-miR-196a-5p, hsa-miR-1279, hsa-miR-125b-2-3p, hsa-miR-4267, hsa-miR-372-5p, hsa-miR-4716-3p, hsa-miR-149-3p,
hsa-miR-4668-5p, hsa-miR-489-3p, hsa-miR-5698, hsa-miR-302e, hsa-miR-557, hsa-miR-106a-5p, hsa-miR-564, hsa-miR-2276-3p, hsa-miR-3689c, hsa-miR-4302, hsa-miR-5697, hsa-miR-6823-5p, hsa-miR-4690-5p, hsa-miR-3937, hsa-miR-3136-3p, hsa-miR-4650-5p, hsa-miR-1260a, hsa-miR-5703, hsa-miR-6770-5p, hsa-miR-498-5p, hsa-miR-578, hsa-miR-6829-5p, hsa-miR-4317, hsa-miR-29b-2-5p, hsa-miR-1273h-3p,
hsa-miR-6875-5p, hsa-miR-3941, hsa-miR-3187-5p, hsa-miR-920, hsa-miR-3679-3p, hsa-miR-4772-3p, hsa-miR-6506-5p, hsa-miR-5683, hsa-miR-671-5p, hsa-miR-6755-5p, hsa-miR-3661, hsa-miR-4441, hsa-miR-3179, hsa-miR-4734, hsa-miR-5189-5p, hsa-miR-6784-5p, hsa-miR-7111-5p, hsa-miR-4644, hsa-miR-371b-5p, hsa-miR-575, hsa-miR-367-3p, hsa-miR-512-3p, hsa-miR-548at-3p, hsa-miR-5591-5p, hsa-miR-6739-5p,
hsa-miR-6509-3p, hsa-miR-3139, hsa-miR-30b-3p, hsa-miR-5196-5p, hsa-miR-8072, hsa-miR-15b-5p, hsa-miR-1909-3p, hsa-miR-6165, hsa-miR-1253, hsa-miR-5000-3p, hsa-miR-4663, hsa-let-7b-5p, hsa-miR-4279, hsa-miR-6783-3p, hsa-miR-4676-5p
